Organism: Homo sapiens
Source: miEAA, GO Annotations indirect mature

microRNAs (5):
hsa-let-7d-5p, hsa-let-7f-5p, hsa-let-7g-5p, hsa-let-7i-5p, hsa-miR-98-5p

microRNA set: positive regulation of lung goblet cell differentiation (GO:1901251)
